Melanocytes
Homo sapiens, xCell

Signature 1 from ENCODE (15):
CA8 FARP2 GJA3 GPR137B KCNAB2 KCNE4 MLANA OCA2 PIR QPCT S100B SLC45A2 SOX10 TBC1D16 TYR

Signature 2 from ENCODE (23):
- APH1B (aph-1B gamma-secretase subunit)
- CA8 (carbonic anhydrase 8 (inactive))
- CDH3 (cadherin 3)
- CLEC11A (C-type lectin domain containing 11A)
- FARP2 (FERM, ARH/RhoGEF and pleckstrin domain protein 2)
- GJA3 (gap junction protein alpha 3)
- GPR137B (G protein-coupled receptor 137B)
- KCNAB2 (potassium voltage-gated channel subfamily A regulatory beta subunit 2)
- MCOLN1 (mucolipin TRP cation channel 1)
- MLANA (melan-A)
- MMP17 (matrix metallopeptidase 17)
- OCA2 (OCA2 melanosomal transmembrane protein)
- PIR (pirin)
- QPCT (glutaminyl-peptide cyclotransferase)
- SLC45A2 (solute carrier family 45 member 2)
- SOX10 (SRY-box transcription factor 10)
- TBC1D16 (TBC1 domain family member 16)
- TNFRSF14 (TNF receptor superfamily member 14)
- TYR (tyrosinase)
- TYRP1 (tyrosinase related protein 1)
- UAP1L1 (UDP-N-acetylglucosamine pyrophosphorylase 1 like 1)
- WFDC1 (WAP four-disulfide core domain 1)
- WIPI1 (WD repeat domain, phosphoinositide interacting 1)

Signature 3 from ENCODE (12):
- CA8 (carbonic anhydrase 8 (inactive))
- CBR3 (carbonyl reductase 3)
- CCN3 (cellular communication network factor 3)
- FARP2 (FERM, ARH/RhoGEF and pleckstrin domain protein 2)
- OCA2 (OCA2 melanosomal transmembrane protein)
- PIR (pirin)
- QPCT (glutaminyl-peptide cyclotransferase)
- SLC45A2 (solute carrier family 45 member 2)
- SOX10 (SRY-box transcription factor 10)
- TBC1D16 (TBC1 domain family member 16)
- TYR (tyrosinase)
- UAP1L1 (UDP-N-acetylglucosamine pyrophosphorylase 1 like 1)

Signature 1 from FANTOM (10):
DCT MLANA OCA2 PLXNC1 SLC16A6 SLC45A2 SOX10 TRPM1 TYR TYRP1

Signature 2 from FANTOM (157):
ABCC2, ACACB, ACP5, ALX1, ANKRD28, ARHGAP24, ASB9, ASPA, ATP10B, ATP6V0A4, AVPI1, BCL2A1, BIN3, BNC2, C21orf91, CA14, CAPN3, CCN3, CDH19, CDK2, CDON, CEACAM1, CLCN5, CYP27A1, CYSLTR2,
DAAM2, DAB2, DCT, DDX60, DOCK10, EDNRB, ERBB3, ESR2, FARP2, FOXD3, GAPDHS, GAS7, GCNT2, GJB1, GK, GMPR, GNAL, GNPTAB, GPNMB, GPR143, GREB1, GYG2, HERC5, HERC6, HLA-DRA,
HLA-DRB1, HLA-F, HMG20B, IFI16, IFI27, IFI35, IFI44, IFI44L, IFI6, IFIH1, IFIT1, IFIT2, IFIT3, IFIT5, INPP4B, IQGAP2, IRF4, ISG15, ISG20, ITGB8, ITM2A, ITPKB, KCNAB2, KCNJ13, KIT,
KYNU, L1CAM, LAP3, LEF1, LMTK1, LYST, LZTS1, MBP, MCF2L, MCOLN3, MITF, MLANA, MMP8, MOCOS, MX1, MX2, MYO5A, NEDD4L, NLGN1, OAS1, OAS2, OASL, OCA2, OSTM1, PAEP,
PAX3, PDE3A, PDE3B, PDE4B, PHACTR1, PI15, PIR, PLA1A, PLEKHA5, PLP1, PLSCR1, PLXNC1, PRKD3, PROS1, PRUNE2, QPCT, RAB17, RAB27A, RIGI, RNF144A, RSAD2, RTP4, RUNX3, SAMD9, SEMA6A,
SGK1, SLC16A6, SLC1A4, SLC39A6, SLC43A3, SLC45A2, SLC7A11, SOX10, SOX13, SP110, STAT1, TAP1, TBC1D16, TCN1, TDRD7, TESK2, TLR1, TMEM140, TMPRSS5, TNFRSF14, TRPM1, TRPV2, TYR, TYRP1, UBA7,
WARS1, WIPI1, XAF1, XYLB, ZEB2, ZFYVE16, ZNF749

Signature 3 from FANTOM (200):
ABCC2, ABL2, ACACB, ACP5, ACSL3, ALX1, ANKRD28, APOD, APOL6, APOLD1, ARHGAP24, ASB9, ASPA, ATP10B, ATP6V0A4, AVPI1, BCAN, BCL2A1, BIN3, BNC2, C21orf91, CA14, CAPN3, CBR3, CCN3,
CD36, CDH19, CDK2, CDON, CEACAM1, CIT, CLCN5, CLCN7, CTSK, CYP27A1, CYSLTR2, DAAM2, DAB2, DCT, DDX60, DOCK10, EDNRB, EGLN1, ERBB3, ESR2, ETV5, FARP2, FOXD3, GAPDHS, GAS7,
GCNT2, GJB1, GK, GMPR, GNAL, GNPTAB, GPNMB, GPR143, GREB1, GYG2, HERC5, HERC6, HLA-DPA1, HLA-DRA, HLA-DRB1, HLA-F, HMG20B, IFI16, IFI27, IFI35, IFI44, IFI44L, IFI6, IFIH1, IFIT1,
IFIT2, IFIT3, IFIT5, IFITM1, INPP4B, IQGAP2, IRAK3, IRF4, IRF7, ISG15, ISG20, ITGB8, ITM2A, ITPKB, KCNAB2, KCNJ13, KIT, KYNU, L1CAM, LAP3, LEF1, LGALS3, LMTK1, LYST, LZTS1,
MBP, MCF2L, MCOLN3, MITF, MLANA, MME, MMP8, MOCOS, MX1, MX2, MYO5A, NAMPT, NEDD4L, NLGN1, NQO1, OAS1, OAS2, OASL, OCA2, OSTM1, PAEP, PAX3, PDE3A, PDE3B, PDE4B,
PDE4D, PDK4, PDZRN3, PHACTR1, PI15, PIR, PLA1A, PLEKHA5, PLP1, PLSCR1, PLXNC1, POPDC3, PPFIBP2, PRKCE, PRKD3, PROS1, PRUNE2, PYHIN1, QPCT, RAB17, RAB27A, RIGI, RNF144A, RPP25, RSAD2,
RTP4, RUNX3, SAMD9, SAMHD1, SEMA6A, SGK1, SLC12A2, SLC16A6, SLC1A4, SLC27A3, SLC39A6, SLC43A3, SLC45A2, SLC7A11, SORBS2, SOX10, SOX13, SP100, SP110, SPATA6, STAT1, STAT5A, STX3, TAP1, TBC1D16,
TBX2, TCN1, TDRD7, TESK2, TLR1, TMEM140, TMPRSS5, TNFRSF14, TRIB2, TRIM14, TRPM1, TRPV2, TYR, TYRP1, UBA7, UBE2L6, VGF, WARS1, WIPI1, XAF1, XYLB, ZEB2, ZFYVE16, ZFYVE26, ZNF749
